Compound: WAY-626512
Species: Homo sapiens
Database: Probes & Drugs

Targets (4):
- MAPT (microtubule associated protein tau): biochemical pActivity 4.6
- ALDH1A1 (aldehyde dehydrogenase 1 family member A1): biochemical pActivity 4.5
- LMNA (lamin A/C): biochemical pActivity 4.95
- TSHR (thyroid stimulating hormone receptor): biochemical pActivity 4.4
